Phenotype: normal transposable element-derived small RNA level
Species: Schizosaccharomyces pombe
Database: PomBase single-locus phenotype annotations
Description: A cell phenotype observed in the vegetative growth phase of the life cycle in which the amount of small RNA (such as siRNA) derived from transposable element transcripts measured in a cell normal (i.e. indistinguishable from wild type).
Identifier: FYPO:0004579
Synonyms: normal transposable element-derived small RNA level during vegetative growth; normal transposable element-derived small RNA transcript level
Parent terms: is a normal RNA level during vegetative growth

Genes whose perturbation gives this phenotype (6):
- swi6 (heterochromatin (HP1) family chromodomain protein Swi6): swi6delta (deletion, transcript expression level) PMID:16428807
- clr4 (histone lysine H3-K9 methyltransferase (Suv39) Clr4): clr4delta (deletion, transcript expression level) PMID:16428807
- rik1 (CLRC ubiquitin ligase complex WD repeat protein Rik1): rik1delta (deletion, transcript expression level) PMID:16428807
- sfh1 (RSC complex subunit Sfh1): sfh1-13 (amino_acid_mutation, Not assayed or wild type, quantitative PCR) PMID:30155942
- chp1 (heterochromatin (HP1) family chromodomain protein Chp1): chp1delta (deletion, transcript expression level) PMID:16428807
- rap1 (telomere-binding protein Rap1): rap1delta (deletion, transcript expression level) PMID:25398909
